# lipoprotein particle receptor binding

Organism: Sus scrofa
Source: Gene Ontology annotations
Aspect: molecular function
Evidence codes: IBA biological aspect of ancestor; IEA electronic annotation

Binding to a lipoprotein particle receptor.

Genes annotated directly (2):
- APOA5 (apolipoprotein A5): enables, IEA
- RELN (reelin): enables, IEA; IBA

Further genes annotated to more specific terms (17):
PCSK9 DKK1 LDLRAP1 LRPAP1 AP2A1 APOE APOB SNX17 CLU MESD APOC3 APBB3 SYT1 SACS LANCL1 ANKRA2 DNAJA1

Identifier: GO:0070325
Parent terms: is a signaling receptor binding
Child terms with annotated genes: low-density lipoprotein particle receptor binding (17); very-low-density lipoprotein particle receptor binding (3); high-density lipoprotein particle receptor binding (1)
